Gene list: FGF14-AS2
Species: Homo sapiens
Database: Enrichr library lncHUB lncRNA Co-Expression
Set type: genes whose expression correlates most with the named gene across public RNA-seq samples
Resource: https://amp.pharm.mssm.edu/lnchub/

Genes (100):
HEXIM2, DCAKD, CRYL1, RSPH14, SLC2A11, CTSF, ITM2B, C16orf86, UROD, CYS1, CCDC106, PEBP1, LMBRD1, TCTA, AIF1L, FAM229B, MORN4, LYG1, KCNJ16, HIBADH, HSD11B1L, TMEM42, NDUFA5, TK2, TCTN1,
POU3F3, SLC25A11, GNPTG, ZSCAN18, CCDC198, KCTD2, COG8, GABARAP, CDIP1, MTMR10, BBS12, MED9, PEX12, ACBD4, GATB, BIN1, HNF1B, SIRT3, FBXL9P, SPAG7, GALNT11, NUDT6, CIRBP, SLC25A23, EID2B,
FUZ, DYNC2LI1, SHMT1, IFT88, BBS1, VPS4A, ENKD1, CRYAB, UCK1, ATP6V0A1, CUEDC2, SCRN2, TPK1, ZNF19, IGIP, PNMA6A, HOGA1, MOCS2, FHL1, CDC14B, C11orf71, ZBED11, VPS11, MIEF2, RCBTB2,
LNP1, PDK2, LYRM9, SALL1, ARHGAP24, DHRS12, COA5, INCA1, GABARAPL2, EZH1, GLYAT, LIAT1, BDH2, DEMA1, COQ9, MTFR1L, CYB5D2, SAMD14, NICN1, LURAP1, HABP4, CC2D2A, TNFSF12, HSPB2-C11orf52, DRC4
